# RNA polymerase II activity (GO:0001055)

Organism: Caenorhabditis elegans
Source: WormEnrichr library Coexpression Predicted GO Molecular Function 2018
Set type: genes predicted for the term from their co-expression with genes already linked to it

Genes (116):
- act-2 (Actin-2)
- apc-11 (Anaphase-promoting complex subunit 11)
- ari-1.2 (RBR-type E3 ubiquitin transferase)
- arx-7 (Actin-related protein 2/3 complex subunit 5)
- asd-1 (RRM domain-containing protein)
- ash-2 (B30.2/SPRY domain-containing protein;Set1/Ash2 histone methyltransferase complex subunit ash-2)
- B0336.13 (Transcription initiation factor IIA small chain homolog)
- baf-1 (Barrier-to-autointegration factor 1)
- brc-1 (Breast cancer type 1 susceptibility protein homolog;RING-type E3 ubiquitin transferase BRCA1)
- bub-3 (Mitotic checkpoint protein bub-3)
- C08B6.8 (Exonuclease domain-containing protein;putative oligoribonuclease)
- ccch-5 (C3H1-type domain-containing protein)
- cdc-73 (Cell division cycle protein 73)
- cdl-1 (Histone RNA hairpin-binding protein)
- ceh-21 (Homeobox protein ceh-21)
- ceh-39 (Homeobox protein ceh-39)
- cfim-1 (Cleavage and polyadenylation specificity factor subunit 5)
- chk-1 (Serine/threonine-protein kinase chk-1)
- cks-1 (Cyclin-dependent kinases regulatory subunit)
- cpf-2 (RRM domain-containing protein)
- crn-1 (Flap endonuclease 1)
- csn-5 (COP9 signalosome complex subunit 5)
- cyb-1 (G2/mitotic-specific cyclin-B1)
- cyb-3 (G2/mitotic-specific cyclin-B3)
- cyk-4 (Rac GTPase-activating protein 1)
- cyn-10 (Peptidyl-prolyl cis-trans isomerase 10)
- cyn-11 (Peptidyl-prolyl cis-trans isomerase 11)
- cyn-12 (Peptidyl-prolyl cis-trans isomerase)
- dhfr-1 (Putative dihydrofolate reductase)
- dlc-1 (Dynein light chain 1, cytoplasmic)
- dpff-1 (Zinc finger protein dpff-1)
- dpy-30 (Dosage compensation protein dpy-30)
- dscc-1 (Sister chromatid cohesion protein DCC1)
- elof-1 (Transcription elongation factor 1 homolog)
- eme-1 (Crossover junction endonuclease MUS81;ERCC4 domain-containing protein)
- ensa-1 (mRNA stability protein)
- evl-18 (Cell division control protein 45 homolog)
- F56F11.4 (AAA+ ATPase domain-containing protein)
- fkb-2 (peptidylprolyl isomerase)
- frg-1 (Protein FRG1 homolog)
- garr-1 (putative H/ACA ribonucleoprotein complex subunit 1-like protein)
- gut-2 (U6 snRNA-associated Sm-like protein LSm2)
- ham-3 (SWI/SNF chromatin-remodeling accessory subunit 1)
- hda-3 (Histone deacetylase)
- his-72 (Histone H3.3 type 2)
- hmg-5 (HMG box-containing protein 5)
- hrpa-1 (Heterogeneous nuclear ribonucleoprotein A1)
- htz-1 (Histone H2A.V)
- K08E4.2 (Glycolipid transfer protein domain-containing protein)
- lin-53 (putative histone-binding protein lin-53)
- lin-54 (CRC domain-containing protein;Protein lin-54)
- lsm-1 (U6 snRNA-associated Sm-like protein LSm1)
- lsm-3 (U6 snRNA-associated Sm-like protein LSm3)
- lsm-4 (putative U6 snRNA-associated Sm-like protein LSm4)
- lsm-5 (U6 snRNA-associated Sm-like protein LSm5)
- mdt-18 (Mediator of RNA polymerase II transcription subunit 18)
- mei-1 (Meiotic spindle formation protein mei-1)
- mog-2 (putative U2 small nuclear ribonucleoprotein A')
- nap-1 (Nucleosome assembly protein 1-like 1)
- ned-8 (Ubiquitin-like protein NEDD8)
- orc-2 (Origin recognition complex subunit 2)
- otub-1 (Ubiquitin thioesterase otubain-like)
- pbrm-1 (Bromo domain-containing protein;HMG box domain-containing protein)
- pcn-1 (Proliferating cell nuclear antigen)
- pmlr-1 (FHA domain-containing protein)
- pola-1 (DNA polymerase)
- popl-4 (Ribonuclease P protein subunit p29)
- psf-2 (putative DNA replication complex GINS protein PSF2)
- ran-1 (GTP-binding nuclear protein ran-1)
- rbm-22 (Pre-mRNA-splicing factor RBM22)
- rbx-1 (RING-box protein 1)
- rfc-2 (Replication factor C subunit 2)
- rfc-3 (Replication factor C subunit 3)
- rnp-2 (RRM domain-containing protein)
- rnp-3 (RRM domain-containing protein)
- rnp-4 (RNA-binding protein rnp-4)
- rnp-7 (U1 small nuclear ribonucleoprotein 70 kDa)
- rpa-2 (Replication protein A C-terminal domain-containing protein)
- rpb-10 (DNA-directed RNA polymerases I, II, and III subunit RPABC5)
- rpb-11 (putative DNA-directed RNA polymerase II subunit RPB11)
- rpb-12 (DNA-directed RNA polymerases I, II, and III subunit RPABC4)
- rpb-5 (DNA-directed RNA polymerases I, II, and III subunit RPABC1)
- rpb-6 (putative DNA-directed RNA polymerases I, II, and III subunit RPABC2)
- rpb-7 (DNA-directed RNA polymerase II subunit RPB7)
- rpb-8 (putative DNA-directed RNA polymerases I, II, and III subunit RPABC3)
- rsp-2 (putative splicing factor, arginine/serine-rich 2)
- rsp-3 (putative splicing factor, arginine/serine-rich 3)
- rsp-4 (putative splicing factor, arginine/serine-rich 4)
- rsp-6 (putative splicing factor, arginine/serine-rich 6)
- rsp-8 (RNA-binding protein;RRM domain-containing protein)
- sap-49 (Splicing factor 3B subunit 4)
- saps-1 (Serine/threonine-protein phosphatase 6 regulatory subunit)
- ska-1 (SKA complex subunit 1)
- snr-1 (Small nuclear ribonucleoprotein Sm D3)
- snr-3 (Sm domain-containing protein;putative small nuclear ribonucleoprotein Sm D1)
- snr-5 (putative small nuclear ribonucleoprotein F)
- snrp-3 (U1 small nuclear ribonucleoprotein C)
- snu-13 (Small nuclear ribonucleoprotein associated homolog 13)
- ssup-72 (RNA polymerase II subunit A C-terminal domain phosphatase ssup-72)
- sur-6 (Serine/threonine-protein phosphatase 2A regulatory subunit sur-6)
- sut-6 (FHA domain-containing protein)
- T07F10.3 (RRM domain-containing protein)
- T13F2.2 (Putative RNA polymerase II transcriptional coactivator)
- taf-12 (Transcription initiation factor TFIID subunit 12)
- tba-1 (Tubulin alpha chain)
- tbb-2 (Tubulin beta-2 chain)
- thoc-5 (THO complex subunit 5)
- tipn-1 (Protein TIPIN homolog)
- ubc-16 (Ubiquitin-conjugating enzyme E2 W)
- ubc-18 (Ubiquitin-conjugating enzyme E2 ubc-18)
- ubc-3 (UBC core domain-containing protein;UBIQUITIN_CONJUGAT_2 domain-containing protein)
- ubc-9 (SUMO-conjugating enzyme UBC9)
- xpo-2 (Exportin-2;Exportin-2 C-terminal domain-containing protein)
- Y48A6B.3 (Putative H/ACA ribonucleoprotein complex subunit 2-like protein)
- Y57G11C.33 (Ras modification protein ERF4)
- zen-4 (Kinesin-like protein)
